GO term: mRNA export from nucleus
Species: Drosophila melanogaster
Database: Gene Ontology annotations
Description: The directed movement of mRNA from the nucleus to the cytoplasm.
Identifier: GO:0006406
Synonyms: mRNA export from cell nucleus; mRNA export out of nucleus; mRNA transport from nucleus to cytoplasm; mRNA-nucleus export
Parent terms: is a RNA export from nucleus; is a mRNA transport; part of gene expression
Child terms with annotated genes: poly(A)+ mRNA export from nucleus (19); mRNA export from nucleus in response to heat stress (6)
Aspect: biological process
Evidence codes: IBA biological aspect of ancestor; IDA direct assay; IEA electronic annotation; IMP mutant phenotype; ISS sequence or structural similarity; NAS non-traceable author statement; TAS traceable author statement

Genes annotated directly (21):
- thoc6 (thoc6): involved in, NAS PMID:27036967; IBA
- Nup107 (Nucleoporin 107kD): involved in, ISS; IBA
- Nup133 (Nucleoporin 133kD): involved in, ISS
- Ref1 (RNA and export factor binding protein 1): involved in, NAS PMID:27036967; IBA
- thoc7 (thoc7): involved in, NAS PMID:27036967; IBA
- e(y)2 (enhancer of yellow 2): involved in, IDA PMID:18034162; IMP PMID:18034162; NAS PMID:33602059; IEA
- Hel25E (Helicase at 25E): involved in, IMP PMID:11696332; NAS PMID:27036967; IBA
- sqd (squid): involved in, NAS PMID:12446149
- tex (tex): involved in, NAS PMID:27036967; IEA; IBA
- Nup358 (Nucleoporin 358kD): involved in, IMP PMID:14729961
- thoc5 (thoc5): involved in, NAS PMID:27036967; IBA
- tho2 (tho2): involved in, NAS PMID:27036967; IEA
- Sem1 (Suppressor of exocyst mutations 1): involved in, NAS PMID:33602059; IEA
- Nup214 (Nucleoporin 214kD): involved in, IMP PMID:14729961; IEA
- Nup75 (Nucleoporin 75kD): involved in, ISS; IBA
- Hpr1 (Hpr1): involved in, NAS PMID:27036967; IBA
- Nup160 (Nucleoporin 160kD): involved in, ISS
- Nxt1 (NTF2-related export protein 1): involved in, IDA PMID:11780633
- sbr (small bristles): involved in, IDA PMID:11780633; IMP PMID:11780634; TAS PMID:12446149; IMP PMID:14729961; 1 more
- PCID2 (PCI domain-containing protein 2): involved in, IDA PMID:18086857; NAS PMID:33602059
- xmas (xmas): involved in, IDA PMID:18034162; IMP PMID:18034162; NAS PMID:33602059; IBA

Genes annotated directly: involved in, IBA (7):
Cbp20, CG18259, CG6961, dsx-c73A, mbo, Mgtor, Ref2

Genes annotated directly: involved in, IEA (6):
- Cbp80 (cap binding protein 80)
- nxf2 (nuclear RNA export factor 2)
- Gle1 (Gle1 RNA export mediator)
- Sgf11 (SAGA associated factor 11kDa)
- CG7907 (uncharacterized protein)
- e(y)2b (enhancer of yellow 2b)

Shown not to apply (1):
- Rae1 (Rae1): involved in, IMP PMID:14729268

Complexes and other annotated entities (3):
- NXF1-NXT1 mRNA nuclear export factor complex: involved in, IDA PMID:11780633
- TREX transcription-export complex: involved in, NAS PMID:27036967
- TREX-2 transcription-export complex: involved in, NAS PMID:33602059

Further genes annotated to more specific terms (8):
CG8149, CG9915, Dbp80, Nup93-1, Nup93-2, Nxf3, Ran, Ran-like
